Transcription factor: AKAP8L (A-kinase anchoring protein 8 like)
Species: Homo sapiens
Database: ChEA3 tissue library, urinary
Content: genes co-expressed with the factor in samples of this tissue

Co-expressed genes (300):
PTOV1 B4GALNT4 CLASRP MIB2 ARHGAP33 C20orf96 ATXN7L2 SCNN1D UBALD1 HOXD9 PABPN1 BRSK1 FGF17 CDH24 HEXD AGER PCED1A MATCAP1 PRRT2 DMPK CCDC154 SCX SNRNP70 HOXC6 SHC2
MAGED4B FBN3 ATG4B GABBR1 SMARCD3 SHISA8 HOXC5 HOXB5 EBF4 UNK FAM193B SRRT GIGYF1 COL9A2 RRP7BP ANO8 ADAMTS13 ULK1 PAX2 SIX5 EVL ADGRL1 IZUMO4 HOXC9 REC8
PCBP4 MMP23B SSBP4 NLGN2 RHPN1 COL11A2 HOXC8 PRSS50 TRPM5 CENPT ATAT1 ZSCAN1 CRTC1 TSC2 GNB3 TSPOAP1 DLG4 WASH3P YJU2B PLPPR3 SPPL2B LRCH4 THOC6 COL13A1 SYNGAP1
SRF MAP2K7 EGFL8 WASH2P PIANP HOXD10 C2CD4C SAMD11 PLA2G4B RP11-213G2.5 WHRN HOXC4 PNKP SMARCA4 ACIN1 GPR173 SHD TBKBP1 KCNN1 BGLAP CDK11B ADM5 RTL5 PTMS H2BW2
HOXA5 CDK11A PACS2 IP6K2 COL2A1 DXO FO538757.1 ACAP3 DTX3 RHOT2 APBB3 UNCX TMEM259 CEP131 AL513523.1 AL513523.2 CEP164 MEF2B CROCC LPAR2 CHTF18 CCDC74B MTA1 ATN1 PLCG1
WASH7P CDK5RAP3 AC009336.19 ADAMTS10 HOXD4 SPSB3 LUC7L3 ECEL1 DISP3 CACNB1 NFATC4 DCAF15 HOXA4 PI4KAP2 CDK10 WASHC1 PPP2R3B KNDC1 ROR2 GTF2IRD1 KMT5C GGA1 LENG8 CNTFR SLC22A17
SOBP MXD3 PLEKHG2 HOXB6 RP11-1212A22.4 SSBP3 FAM156B YJEFN3 RP11-231C14.4 BRAT1 SEMA6C BAHCC1 NAB2 RNF44 SLIT1 WDR6 MEIS3 LRRC4B B4GALNT3 CNTROB TNFRSF25 USP42 MAMDC4 NSUN5P2 SPSB4
MDK MEX3A LAG3 COL26A1 PRR36 DNM1 NOVA1 MSI1 FGD1 IL11RA IQCN RP11-579O24.1 LCAT INPPL1 PPP1R12C H1-10 SGSM3 NPIPA1 MYO15B BCL7A ANKRD11 MAMSTR PHF21B ELOBP4 CES5AP1
GDI1 EYA1 SMO UCKL1 DPYSL4 RFX1 RBM10 DMRT3 ZNF821 AKAP17A CYTH2 CASP9 CTD-2521M24.13 DENND6B PHF1 PIAS4 CCNL2 IFT140 ANKRD13B RCE1 PILRB ST8SIA2 RP11-261B23.1 ARGLU1 CHKB
AUTS2 EHMT2 OR51A7 TTC28 JUND PICK1 RP11-261B23.2 SOX12 GOLGA2P7 ZNF692 CACNA1H AC138969.4 HOXD11 C1orf159 ERF NR2F1 LUC7L SLC29A2 PRKRIP1 CDH20 TGIF2 SIN3B ABCA2 ISYNA1 MED25
RP13-608F4.5 PRKCG NPAS4 HOXA3 CDK3 PLEKHG4B GRIK5 SOCS5P2 CBX8 HOXA2 DBN1 OR52R1 SIX2 CSNK1G2 VARS2 HOXC10 CPSF1 RCOR2 ZNF517 FAM171A2 NPIPP1 CHRNA7 INTS15 ZSCAN18 EFS
OR6V1 FBRSL1 CCDC136 NXF1 AC093838.4 CTXN1 MAN2C1 COL9A1 CH17-5A7.1 RARA SEPTIN6 COPG2 RPS26P11 RBM25 SUGP1 GAPDHP66 KCNH2 UPF3AP3 SELENOV MPP3 NCKAP5L ARHGAP39 MRPS21P7 ZMAT4 RING1
